Gene set: PML_K562_hg19_2
Species: Homo sapiens
Database: Harmonizome dataset ENCODE Transcription Factor Binding Site Profiles
Set type: transcription factor binding site profile
Association: gene-transcription factor binding site profile associations by binding of transcription factor near transcription start site of gene in cell line
Measurement: transcription factor DNA-binding by ChIP-seq

Genes (2162):
AAAS, AACS, AAGAB, AAK1, AAMDC, AAMP, AANAT, AAR2, AARS1, AARS2, AARSD1, AASDH, AASDHPPT, AATF, ABCA11P, ABCA17P, ABCA3, ABCA7, ABCB10, ABCB6, ABCB7, ABCB8, ABCC10, ABCC5, ABCD1,
ABCD3, ABCD4, ABCE1, ABCF2, ABCF3, ABHD10, ABHD11, ABHD12, ABHD13, ABHD14A, ABHD14A-ACY1, ABHD14B, ABHD15, ABHD17A, ABHD17B, ABHD18, ABHD2, ABHD3, ABHD4, ABHD5, ABI1, ABT1, ABTB1, ACAA1, ACAA2,
ACACA, ACAD10, ACAD11, ACAD8, ACAD9, ACADM, ACADS, ACADSB, ACADVL, ACAP2, ACAT1, ACAT2, ACBD3, ACBD4, ACBD5, ACBD6, ACCS, ACD, ACER2, ACER3, ACIN1, ACLY, ACO1, ACO2, ACOT13,
ACOT7, ACOT8, ACOT9, ACOX1, ACOX3, ACP1, ACP2, ACP5, ACSL1, ACSL3, ACSL4, ACSS2, ACTG1, ACTL10, ACTL6A, ACTMAP, ACTN1, ACTN3, ACTN4, ACTR10, ACTR1A, ACTR1B, ACTR2, ACTR3, ACTR3B,
ACTR3C, ACTR5, ACTR6, ACTR8, ACVR1, ACVR2B, ACVRL1, ACY1, ACYP1, ACYP2, ADAM10, ADAM15, ADAM17, ADAM3A, ADAM9, ADAMTS14, ADAMTS3, ADAMTSL4, ADAMTSL5, ADAR, ADARB1, ADAT1, ADAT2, ADAT3, ADCK5,
ADCY10, ADCY3, ADD1, ADD3, ADGRB3, ADGRD1, ADGRE2, ADGRE3, ADGRE5, ADGRF3, ADGRG5, ADGRV1, ADH5, ADI1, ADIPOR1, ADIPOR2, ADISSP, ADK, ADNP, ADNP2, ADO, ADPGK, ADPRM, ADPRS, ADRM1,
ADSL, ADSS2, ADTRP, AEBP2, AEN, AFAP1-AS1, AFF1, AFF4, AFG3L1P, AFG3L2, AFMID, AFTPH, AGA, AGAP3, AGBL3, AGBL5, AGER, AGFG2, AGGF1, AGK, AGL, AGO1, AGO3, AGPAT1, AGPAT2,
AGPAT3, AGPAT4, AGPAT5, AGPS, AGRN, AGTRAP, AHCTF1, AHCYL1, AHDC1, AHI1, AHNAK, AHSA1, AHSA2P, AICDA, AIDA, AIFM1, AIG1, AIM2, AIMP1, AIMP2, AIP, AIRIM, AK2, AK3, AK4,
AK7, AK8, AKAP1, AKAP10, AKAP17A, AKAP8, AKAP8L, AKAP9, AKIP1, AKIRIN1, AKIRIN2, AKR1A1, AKR1C1, AKR1E2, AKR7A2, AKT1S1, ALAD, ALAS1, ALDH16A1, ALDH1A2, ALDH1B1, ALDH4A1, ALDH6A1, ALDH9A1, ALDOA,
ALDOC, ALG1, ALG10, ALG11, ALG12, ALG13, ALG2, ALG3, ALG5, ALG6, ALG8, ALG9, ALKBH1, ALKBH2, ALKBH3, ALKBH4, ALKBH5, ALKBH6, ALKBH7, ALKBH8, ALMS1, ALPK1, ALS2, ALYREF, AMACR,
AMD1, AMDHD2, AMH, AMHR2, AMN1, AMOTL1, AMPD2, AMZ2, AMZ2P1, ANAPC1, ANAPC10, ANAPC11, ANAPC13, ANAPC15, ANAPC16, ANAPC2, ANAPC4, ANAPC5, ANAPC7, ANGEL1, ANGEL2, ANKFY1, ANKHD1, ANKHD1-EIF4EBP3, ANKIB1,
ANKLE2, ANKMY2, ANKRA2, ANKRD10, ANKRD11, ANKRD12, ANKRD13A, ANKRD13C, ANKRD13D, ANKRD16, ANKRD17, ANKRD18DP, ANKRD24, ANKRD26, ANKRD27, ANKRD28, ANKRD31, ANKRD34A, ANKRD36, ANKRD37, ANKRD39, ANKRD40, ANKRD42, ANKRD45, ANKRD46,
ANKRD49, ANKRD50, ANKRD52, ANKRD54, ANKS1A, ANKZF1, ANLN, ANO10, ANO6, ANO8, ANP32A, ANP32B, ANP32E, ANTXR2, ANXA1, ANXA11, ANXA2, ANXA2R, ANXA4, ANXA5, ANXA6, ANXA7, AOPEP, AP1AR, AP1B1,
AP1G1, AP1M1, AP1S1, AP1S2, AP2A1, AP2A2, AP2B1, AP2M1, AP2S1, AP3B1, AP3D1, AP3M1, AP3S1, AP3S2, AP4B1, AP4E1, AP4M1, AP4S1, AP5M1, AP5S1, AP5Z1, APAF1, APBA3, APBB1, APBB3,
APC, APEH, APEX1, APEX2, APH1A, APH1B, API5, APIP, APLP2, APMAP, APOBEC3B, APOBEC3C, APOC1, APOE, APOLD1, APOM, APOO, APOOL, APPBP2, APPL1, APPL2, APRT, APTX, AQP3, AQP8,
AQR, ARAF, ARCN1, AREL1, ARF1, ARF3, ARF4, ARF5, ARF6, ARFGAP1, ARFGAP2, ARFGAP3, ARFGEF2, ARFIP1, ARFIP2, ARFRP1, ARG2, ARGFXP2, ARGLU1, ARHGAP1, ARHGAP11B, ARHGAP12, ARHGAP17, ARHGAP18, ARHGAP19,
ARHGAP19-SLIT1, ARHGAP21, ARHGAP4, ARHGAP42, ARHGAP5, ARHGAP5-AS1, ARHGDIA, ARHGDIB, ARHGEF1, ARHGEF11, ARHGEF12, ARHGEF18, ARHGEF2, ARHGEF25, ARHGEF39, ARID1A, ARID1B, ARID2, ARID3A, ARID3B, ARID4A, ARID4B, ARID5A, ARID5B, ARIH1,
ARIH2, ARIH2OS, ARK2N, ARL1, ARL13B, ARL14EP, ARL15, ARL2, ARL2-SNX15, ARL2BP, ARL3, ARL4A, ARL5A, ARL5B, ARL6IP1, ARL6IP4, ARL6IP5, ARL6IP6, ARL8B, ARMC1, ARMC10, ARMC5, ARMC6, ARMC7, ARMC8,
ARMC9, ARMCX5, ARMCX5-GPRASP2, ARMH1, ARMH3, ARNT, ARPC1A, ARPC1B, ARPC2, ARPC3, ARPC4, ARPC4-TTLL3, ARPC5, ARPC5L, ARPP19, ARRB1, ARRDC1, ARRDC1-AS1, ARRDC2, ARRDC3, ARSK, ART5, ARV1, ARVCF, ASAH1,
ASAH2B, ASAP3, ASB16-AS1, ASB3, ASB6, ASB7, ASB8, ASCC1, ASCC2, ASCC3, ASF1A, ASF1B, ASH1L, ASH2L, ASIC4, ASL, ASNS, ASNSD1, ASPH, ASPM, ASPSCR1, ASRGL1, ASXL1, ASXL2, ATAD1,
ATAD2, ATAD2B, ATAD3A, ATAD3B, ATAD5, ATE1, ATF1, ATF2, ATF4, ATF5, ATF6, ATF6B, ATF7, ATF7IP2, ATG10, ATG101, ATG12, ATG13, ATG14, ATG16L1, ATG16L2, ATG2A, ATG3, ATG4A, ATG4B,
ATG4C, ATG4D, ATG5, ATG7, ATG9A, ATIC, ATL2, ATL3, ATM, ATOX1, ATP11A, ATP11B, ATP13A1, ATP1A1, ATP1A1-AS1, ATP1B1, ATP1B3, ATP2A1, ATP2A2, ATP2A3, ATP2B4, ATP2C1, ATP5F1A, ATP5F1B, ATP5F1C,
ATP5F1D, ATP5F1E, ATP5IF1, ATP5MC1, ATP5MC2, ATP5MC3, ATP5ME, ATP5MF, ATP5MF-PTCD1, ATP5MG, ATP5MJ, ATP5PB, ATP5PD, ATP5PF, ATP5PO, ATP6AP1, ATP6AP2, ATP6V0A1, ATP6V0A2, ATP6V0B, ATP6V0C, ATP6V0D1, ATP6V0E1, ATP6V0E2, ATP6V1A,
ATP6V1B2, ATP6V1C1, ATP6V1D, ATP6V1E1, ATP6V1F, ATP6V1G1, ATP6V1G2, ATP6V1H, ATP7A, ATP7B, ATP8A1, ATP8B2, ATP9B, ATPAF2, ATR, ATRAID, ATRIP, ATRN, ATXN1, ATXN1L, ATXN2, ATXN2L, ATXN3, ATXN7L1, ATXN7L2,
ATXN7L3, ATXN7L3B, AUH, AUNIP, AUP1, AURKA, AURKAIP1, AURKB, AVL9, AVPI1, AXDND1, AXIN1, AXL, AZI2, AZIN1, B2M, B3GALNT2, B3GALT4, B3GALT6, B3GAT3, B3GNT2, B3GNT5, B3GNT8, B4GALNT1, B4GALT2,
B4GALT3, B4GALT4, B4GALT7, B9D1, B9D2, BABAM1, BABAM2, BACC1, BACH2, BAD, BAG1, BAG2, BAG3, BAG4, BAGE, BAGE2, BAGE3, BAGE4, BAGE5, BAHD1, BAIAP2, BAIAP2L1, BAK1, BAMBI, BANF1,
BANP, BAP1, BARD1, BAZ1A, BAZ1B, BAZ2A, BAZ2B, BBIP1, BBLN, BBOF1, BBS1, BBS10, BBS12, BBS2, BBS4, BBS5, BBS7, BBS9, BBX, BCAP29, BCAP31, BCAS2, BCAS3, BCAT1, BCAT2,
BCCIP, BCDIN3D, BCKDHA, BCKDHB, BCL10, BCL2L1, BCL2L11, BCL2L12, BCL2L13, BCL2L2, BCL2L2-PABPN1, BCL3, BCL6, BCL7B, BCL7C, BCLAF1, BCR, BCS1L, BDNF-AS, BDP1, BECN1, BEND3, BEND6, BEST1, BET1,
BET1L, BEX4, BFAR, BHLHE40, BICD1, BICD2, BICDL3P, BIN3, BIRC2, BIRC5, BIRC6, BIVM, BKGD, BLCAP, BLM, BLOC1S1, BLOC1S1-RDH5, BLOC1S2, BLOC1S3, BLOC1S4, BLOC1S5, BLOC1S5-TXNDC5, BLOC1S6, BLVRA, BLVRB,
BLZF1, BMI1, BMP1, BMP2K, BMPR1A, BMPR2, BMS1, BMS1P4, BNIP1, BNIP2, BNIP3, BNIP3L, BOD1L1, BOLA3, BOLA3-DT, BOP1, BORA, BORCS7, BORCS7-ASMT, BPGM, BPHL, BPNT1, BPTF, BRAF, BRAP,
BRAT1, BRCA1, BRCA2, BRCC3, BRD3, BRD8, BRD9, BRF2, BRI3BP, BRICD5, BRIP1, BRIX1, BRK1, BRME1, BRMS1, BRMS1L, BROX, BRPF1, BRPF3, BRWD1, BRWD1-AS1, BRWD3, BSDC1, BSG, BST2,
BTAF1, BTBD1, BTBD10, BTBD19, BTBD7, BTBD8, BTD, BTF3, BTF3L4, BTG1, BTG2, BTG3, BTK, BTN2A1, BTN2A2, BTN2A3P, BUB1, BUB1B, BUB3, BUD13, BUD31, BYSL, BZW1, BZW2, C10orf71,
C10orf88, C10orf95, C11orf21, C11orf24, C11ORF48, C11orf58, C11orf65, C11orf68, C11orf71, C12orf43, C12orf57, C12orf60, C14orf119, C14orf39, C14orf93, C15orf40, C15orf61, C16orf46, C16orf95, C17orf100, C17orf58, C17orf75, C18ORF21, C18orf32, C18orf54,
C19orf12, C19orf25, C19orf33, C19orf44, C19orf47, C19orf48P, C19orf53, C19orf73, C1D, C1GALT1, C1GALT1C1, C1orf122, C1orf159, C1orf174, C1orf216, C1orf35, C1orf50, C1orf52, C1orf53, C1orf74, C1RL, C1RL-AS1, C20orf144, C20orf203, C21orf58,
C21orf91, C22orf23, C22orf39, C22orf46P, C2CD2L, C2CD3, C2CD5, C2orf42, C2orf66, C2orf68, C2orf69, C2orf76, C3orf18, C3orf38, C3orf52, C4orf33, C4orf46, C5AR2, C5orf15, C5orf22, C5orf24, C5orf34, C5orf63, C6orf120, C6orf52,
C6orf62, C6orf89, C7orf25, C8G, C8orf33, C8orf44, C8orf44-SGK3, C8orf76, C8orf82, C9orf163, C9orf40, C9orf43, C9orf72, C9orf78, C9orf85, CA1, CA13, CA5BP1, CA8, CAAP1, CAB39, CAB39L, CABIN1, CABLES2, CACFD1,
CACNA2D4, CACNB3, CACTIN, CACUL1, CACYBP, CAD, CAGE1, CAHM, CALCOCO1, CALCOCO2, CALM1, CALM2, CALM3, CALN1, CALR3, CALU, CAMKK2, CAMKMT, CAMLG, CAMSAP2, CAMTA1, CAMTA2, CAND1, CAND2, CANT1,
CANX, CAP1, CAPG, CAPN1, CAPN10, CAPN15, CAPN5, CAPN7, CAPNS1, CAPRIN1, CAPZA1, CAPZA2, CAPZB, CARD11, CARD19, CARD8, CARF, CARHSP1, CARINH, CARNMT1, CARS2, CASC3, CASD1, CASP10, CASP2,
CASP3, CASP6, CASP8, CASP8AP2, CASP9, CASS4, CAST, CAT, CATSPER2P1, CATSPERD, CBFA2T2, CBFA2T3, CBFB, CBL, CBLB, CBLL1, CBLN3, CBR4, CBS, CBX1, CBX2, CBX3, CBX3P2, CBX4, CBX5,
CBX6, CBX8, CBY1, CC2D1A, CC2D1B, CCAR1, CCAR2, CCDC102B, CCDC107, CCDC112, CCDC116, CCDC117, CCDC12, CCDC121, CCDC124, CCDC126, CCDC127, CCDC134, CCDC136, CCDC137, CCDC138, CCDC14, CCDC142, CCDC148, CCDC15,
CCDC152, CCDC157, CCDC163, CCDC167, CCDC169, CCDC169-SOHLH2, CCDC174, CCDC18, CCDC180, CCDC186, CCDC24, CCDC25, CCDC28A, CCDC28B, CCDC34, CCDC43, CCDC47, CCDC50, CCDC51, CCDC57, CCDC59, CCDC6, CCDC61, CCDC66, CCDC69,
CCDC7, CCDC71, CCDC71L, CCDC77, CCDC8, CCDC80, CCDC82, CCDC83, CCDC85B, CCDC87, CCDC88A, CCDC9, CCDC90B, CCDC92, CCDC93, CCDC97, CCL24, CCL25, CCM2, CCN1, CCNA2, CCNB1IP1, CCNB2, CCNC, CCND2,
CCND3, CCNDBP1, CCNE2, CCNF, CCNG1, CCNG2, CCNH, CCNI, CCNJ, CCNK, CCNL1, CCNL2, CCNT1, CCNT2, CCNYL1, CCP110, CCPG1, CCRL2, CCS, CCSAP, CCSER2, CCT2, CCT3, CCT4, CCT5,
CCT6A, CCT6A2P, CCT6A3P, CCT6B, CCT7, CCT8, CCZ1, CD151, CD164, CD2AP, CD2BP2, CD320, CD33, CD46, CD53, CD55, CD58, CD59, CD63, CD68, CD69, CD83, CD99L2, CD99P1, CDADC1,
CDAN1, CDC123, CDC14A, CDC20, CDC23, CDC25A, CDC25C, CDC26, CDC27, CDC34, CDC37, CDC37L1, CDC40, CDC42, CDC42BPA, CDC42EP1, CDC42EP2, CDC42EP4, CDC42SE1, CDC42SE2, CDC45, CDC5L, CDC6, CDC7, CDC73,
CDCA2, CDCA3, CDCA4, CDCA5, CDCA7, CDCA8, CDH24, CDHR2, CDIN1, CDIPT, CDK1, CDK10, CDK11A, CDK11B, CDK12, CDK13, CDK16, CDK17, CDK19, CDK2, CDK2AP2, CDK4, CDK5, CDK5RAP1, CDK5RAP2,
CDK5RAP3, CDK6, CDK7, CDK8, CDK9, CDKAL1, CDKL3, CDKN1B, CDKN1C, CDKN2AIP, CDKN2C, CDKN2D, CDKN3, CDNF, CDPF1, CDR2, CDR2L, CDS2, CDT1, CDV3, CEBPB, CEBPE, CEBPG, CEBPZ, CEL,
CELF1, CELSR3, CEMP1, CENATAC, CENPA, CENPBD1P, CENPC, CENPE, CENPF, CENPH, CENPI, CENPK, CENPL, CENPM, CENPN, CENPO, CENPP, CENPQ, CENPS, CENPS-CORT, CENPT, CENPU, CENPW, CEP104, CEP120,
CEP131, CEP135, CEP152, CEP164, CEP170, CEP19, CEP192, CEP250, CEP290, CEP295, CEP350, CEP44, CEP55, CEP57, CEP57L1, CEP63, CEP68, CEP70, CEP76, CEP78, CEP83, CEP85, CEP85L, CEP89, CEP95,
CEP97, CEPT1, CERS5, CERS6, CERT1, CES2, CETN2, CETN3, CETN4P, CFAP119, CFAP20, CFAP210, CFAP221, CFAP298, CFAP36, CFAP410, CFAP418, CFAP57, CFAP61, CFAP68, CFAP69, CFAP97, CFAP97D1, CFD, CFDP1,
CFH, CFL1, CFL1P1, CFLAR, CGGBP1, CHAC2, CHAF1A, CHAF1B, CHAMP1, CHCHD1, CHCHD10, CHCHD2, CHCHD3, CHCHD4, CHCHD5, CHCHD7, CHD1L, CHD2, CHD6, CHD8, CHD9, CHEK1, CHEK2, CHERP, CHFR,
CHIC2, CHKA, CHKB, CHKB-CPT1B, CHM, CHMP1A, CHMP1B, CHMP2A, CHMP2B, CHMP3, CHMP4A, CHMP4C, CHMP5, CHMP6, CHORDC1, CHP1, CHPF, CHPF2, CHPT1, CHRAC1, CHRNA5, CHST10, CHST11, CHST14, CHST2,
CHSY1, CHTF18, CHTF8, CHTOP, CHUK, CHURC1, CHURC1-FNTB, CIAO1, CIAPIN1, CIB1, CIB2, CIDECP1, CINP, CIPC, CIRBP, CIRBP-AS1, CIRSR, CISD1, CISD2, CISH, CIT, CITED2, CITED4, CIZ1, CKAP2,
CKAP2L, CKAP5, CKB, CKLF, CKLF-CMTM1, CKS1B, CKS2, CLASP1, CLASP2, CLASRP, CLCC1, CLCF1, CLCN2, CLCN3, CLCN5, CLCN6, CLCN7, CLDN12, CLDN14, CLDN7, CLDND1, CLDND2, CLEC11A, CLEC16A, CLGN,
CLHC1, CLIC2, CLIC4, CLINT1, CLIP1, CLK1, CLK2, CLK4, CLN3, CLN5, CLN6, CLN8, CLNS1A, CLOCK, CLP1, CLPB, CLPP, CLPTM1, CLPTM1L, CLPX, CLSPN, CLTA, CLTC, CLUH, CLYBL,
CMAS, CMBL, CMC1, CMC2, CMC4, CMPK1, CMSS1, CMTM4, CMTM6, CMTR1, CMTR2, CNBP, CNIH1, CNIH4, CNKSR3, CNN2, CNNM2, CNNM3, CNOT1, CNOT10, CNOT11, CNOT2, CNOT3, CNOT4, CNOT6,
CNOT6L, CNOT7, CNOT8, CNP, CNPPD1, CNPY2, CNPY3, CNPY4, CNST, CNTD1, CNTROB, COA1, COA3, COA4, COA5, COA6, COA7, COASY, COCH, COG1, COG2, COG3, COG4, COG5, COG8,
COIL, COL6A4P1, COL6A5, COLGALT1, COLGALT2, COMMD10, COMMD2, COMMD3, COMMD3-BMI1, COMMD4, COMMD5, COMMD6, COMMD9, COMT, COMTD1, COPA, COPB1, COPB2, COPE, COPG1, COPG2, COPS2, COPS3, COPS4, COPS5,
COPS6, COPS7A, COPS7B, COPS8, COPZ1, COQ10A, COQ10B, COQ2, COQ3, COQ4, COQ5, COQ6, COQ7, COQ8A, COQ8B, COQ9, CORO1B, CORO1C, CORO2A, CORO7, CORO7-PAM16, COX10, COX11, COX14, COX15,
COX16, COX17, COX18, COX19, COX20, COX4I1, COX5A, COX5B, COX6A1, COX6B1, COX6C, COX7A2, COX7A2L, COX7B, COX7C, COX8A, CPAP, CPD, CPEB2, CPEB3, CPEB4, CPED1, CPNE1, CPNE7, CPOX,
CPPED1, CPQ, CPS1, CPSF1, CPSF2, CPSF3, CPSF4, CPSF6, CPSF7, CPT2, CPTP, CPXM1, CR1L, CRABP2, CRACR2B, CRADD, CRAT, CRBN, CRCP, CREB1, CREB3L1, CREB3L2, CREB3L4, CREBBP, CREBL2,
CREBRF, CREBZF, CREG1, CRELD1, CRELD2, CREM, CRIPT, CRISP3, CRK, CRKL, CRLF3, CRLS1, CRNDE, CROT, CRTAP, CRTC1, CRTC2, CRY1, CRY2, CRYAB, CRYZ, CRYZL1, CS, CSAD, CSDE1,
CSE1L, CSGALNACT2, CSNK1A1, CSNK1D, CSNK1G1, CSNK1G2, CSNK1G3, CSNK2A1, CSPP1, CSRNP1, CSRNP2, CST3, CSTB, CSTF1, CSTF2, CSTF2T, CSTF3, CTBP1, CTBP1-DT, CTBS, CTC1, CTCF, CTCFL, CTDNEP1, CTDSP1,
CTDSP2, CTDSPL, CTDSPL2, CTF1, CTH, CTNNA1, CTNNAL1, CTNNB1, CTNNBIP1, CTNNBL1, CTNND1, CTNS, CTPS1, CTPS2, CTR9, CTSA, CTSB, CTSC, CTSH, CTSL, CTSS, CTSZ, CTTN, CTU1, CTU2,
CTXN1, CUEDC2, CUL1, CUL3, CUL4A, CUL5, CUL7, CUL9, CUTA, CUTC, CUX1, CWC15, CWC22, CWC25, CWC27, CWF19L1, CWF19L2, CXCL2, CXCL3, CXorf38, CXorf58, CXXC5, CYB561, CYB561A3, CYB561D1,
CYB5B, CYB5D1, CYB5D2, CYB5R4, CYB5R5, CYBA, CYBC1, CYBRD1, CYC1, CYCS, CYP20A1, CYP26A1, CYP2R1, CYP3A5, CYP46A1, CYP4V2, CYP51A1, CYREN, CYSRT1, CYSTM1, CYTH1, CYTH2, CYTH3, CZIB, D2HGDH,
DAAM1, DAB2, DAD1, DAG1, DAGLB, DALRD3, DANCR, DAP, DAP3, DAPK1, DARS1, DARS2, DAZAP1, DAZAP2, DBF4, DBF4B, DBI, DBIL5P, DBNDD1, DBNDD2, DBNL, DBP, DBR1, DBT, DCAF10,
DCAF11, DCAF12, DCAF13, DCAF15, DCAF16, DCAF17, DCAF5, DCAF6, DCAF7, DCAF8, DCAKD, DCBLD1, DCBLD2, DCDC1, DCK, DCLRE1A, DCLRE1B, DCLRE1C, DCP1A, DCP1B, DCP2, DCPH1, DCPS, DCTD, DCTN2,
DCTN4, DCTN5, DCTN6, DCUN1D1, DCUN1D2, DCUN1D3, DCUN1D5, DCXR, DDA1, DDAH1, DDAH2, DDB1, DDB2, DDHD1, DDHD2, DDI2, DDIAS, DDIT3, DDIT4, DDOST, DDRGK1, DDX1, DDX10, DDX11, DDX11L2,
DDX17, DDX18, DDX19A, DDX20, DDX21, DDX23, DDX24, DDX25, DDX27, DDX28, DDX31, DDX39A, DDX39B, DDX3X, DDX41, DDX42, DDX46, DDX47, DDX49, DDX5, DDX50, DDX51, DDX52, DDX54, DDX55,
DDX56, DDX59, DDX6, DEAF1, DECR1, DECR2, DEDD, DEDD2, DEF6, DEF8, DEFB133, DEGS1, DEK, DENND1B, DENND3, DENND4A, DENND4B, DENND5A, DENND6A, DENND6B, DENR, DEPDC1, DEPDC1B, DEPDC4, DEPDC5,
DEPDC7, DEPP1, DERL1, DERL2, DESI1, DESI2, DEUP1, DFFA, DFFB, DGAT1, DGCR2, DGCR6, DGCR6L, DGCR8, DGKE, DGKH, DGLUCY, DGUOK, DHCR24, DHCR7, DHDDS, DHFR, DHFR2, DHODH, DHPS,
DHRS1, DHRS11, DHRS12, DHRS13, DHRS2, DHRS3, DHRS4, DHRS4-AS1, DHRS7, DHRS7B, DHTKD1, DHX15, DHX29, DHX30, DHX34, DHX35, DHX36, DHX37, DHX38, DHX40, DHX57, DHX8, DHX9, DIABLO, DIAPH1,
DIAPH3, DICER1, DICER1-AS1, DIDO1, DIMT1, DIP2A, DIP2B, DIPK2A, DIS3, DIS3L2, DKC1, DKKL1, DLAT, DLD, DLEU1, DLEU2, DLG1, DLG2, DLG4, DLGAP5, DLST, DLX1, DMAC2, DMAC2L, DMAP1,
DMC1, DMTF1, DMWD, DMXL1, DNA2, DNAAF1, DNAAF19, DNAAF2, DNAAF5, DNAH14, DNAH3, DNAI7, DNAJA1, DNAJA2, DNAJA3, DNAJB1, DNAJB11, DNAJB12, DNAJB14, DNAJB2, DNAJB4, DNAJB5, DNAJB6, DNAJB9, DNAJC1,
DNAJC10, DNAJC11, DNAJC12, DNAJC13, DNAJC14, DNAJC16, DNAJC17, DNAJC19, DNAJC2, DNAJC21, DNAJC24, DNAJC25, DNAJC25-GNG10, DNAJC27, DNAJC27-AS1, DNAJC28, DNAJC3, DNAJC30, DNAJC4, DNAJC6, DNAJC7, DNAJC8, DNAJC9, DNAJC9-AS1, DNAL1,
DNASE1L1, DNASE2, DNLZ, DNM1, DNM1L, DNM2, DNMT1, DNMT3B, DNPEP, DNPH1, DNTTIP1, DNTTIP2, DOCK11, DOCK4, DOCK8, DOCK8-AS1, DOCK9, DOHH, DOK1, DOK3, DOLK, DOLPP1, DONSON, DOP1A, DPAGT1,
DPF2, DPH3, DPH5, DPH6, DPH7, DPM1, DPM2, DPM3, DPP3, DPP7, DPP8, DPP9, DPY19L3, DPY19L4, DPY30, DQX1, DR1, DRAM1, DRAM2, DRAP1, DRG1, DRG2, DROSHA, DSC2, DSCC1,
DSCR4, DSCR8, DSE, DSG2, DSN1, DSTN, DSTYK, DTD2, DTL, DTNBP1, DTWD1, DTWD2, DTYMK, DUS1L, DUS2, DUS3L, DUS4L, DUSP1, DUSP10, DUSP11, DUSP12, DUSP13B, DUSP16, DUSP18, DUSP19,
DUSP22, DUSP28, DUSP3, DUSP5, DUT, DVL2, DVL3, DXO, DYNC1H1, DYNC1I2, DYNC1LI1, DYNC1LI2, DYNC2LI1, DYNLL1, DYNLL2, DYNLRB1, DYNLRB2, DYNLT1, DYRK1A, DYRK1B, DYRK2, DYRK3, DZANK1, DZIP3, E2F1,
E2F2, E2F3, E2F6, E2F7, E2F8, E4F1, EAF1, EAF2, EAPP, EARS2, EBAG9, EBNA1BP2, EBP, ECD, ECE1, ECE2, ECH1, ECHDC1, ECHS1, ECI1, ECI2, ECM1, ECSIT, EDARADD, EDC3,
EMSY, EOLA1, EOLA2, EPCIP-AS1, ERG28, ESS2, FAAP100, FAAP24, FAM174C, FAM241A, FAM241B, FERRY3, FIRRM, FMC1, FSAF1, GATD3, GET3, GOLM2, GON7, GPAT3, GPAT4, HAPSTR1, HDIP1, HIKESHI, HPF1,
HROB, ILRUN, INTS11, INTS13, INTS15, INTS6L, KICS2, KNL1, KYAT1, KYAT3, LINC02693, LINC02860, LINC02897, LTAP1, LY6S-AS1, MACIR, MAIP1, MAPDA, MCUB, METTL26, MIA2, MICOS13, MIR1915HG, MIR4453HG, MISO1,
MIX23, MRNIP, MTNAP1, MTRES1, MTRFR, NAXD, NAXE, NCBP3, NDUFAF8, NICOL1, NKAPD1, NOCT, NOPCHAP1, ODAD1, ODAD3, ODR4, PAX6-AS1, PAXX, PGGHG, PHAF1, PIERCE1, PJVK, POLR1G, PRMT2IP, QNG1,
QTGAL, RAB5IF, RBIS, REDIC1, REX1BD, RIMOC1, RIOX1, RLIG1, RMC1, RMP64, RNF32-DT, RPP38-DT, RTL10, RTRAF, RUSF1, SAMTOR, SELENOH, SGF29, SHLD1, SLC49A4, SLF1, SLIRP-OT1, SMIM29, SNHG32, SPACA9,
SPINDOC, SPOUT1, STEEP1, STMP1, STUM, SVBP, TEDC1, TEDC2, TIMM29, TMEM250, TMEM267, TMEM268, TMEM273, TOP6BL, TRAPPC14, TRIR, TRMO, TSLIG2, TSPOAP1, TWNK, UQCC6, UTP25, UTP4, VMA22, VPS26C,
VPS35L, VPS50, VSIR, WASHC3, WDCP, WHRN, XTBD1, YJU2, YJU2B, YWHAH-AS1, ZFTRAF1, ZNF22-AS1
